Organism: Drosophila melanogaster
Source: Alliance of Genome Resources disease annotations
Evidence codes: IEA electronic annotation

Associated genes (32):
- Alp1 (Alkaline phosphatase 1): implicated via orthology, IEA based on PHO8 (Sce)
- Alp10 (Alkaline phosphatase 10): implicated via orthology, IEA based on PHO8 (Sce)
- Alp11 (Alkaline phosphatase 11): implicated via orthology, IEA based on PHO8 (Sce)
- Alp12 (Alkaline phosphatase 12): implicated via orthology, IEA based on PHO8 (Sce)
- Alp2 (Alkaline phosphatase 2): implicated via orthology, IEA based on PHO8 (Sce)
- Alp4 (Alkaline phosphatase 4): implicated via orthology, IEA based on PHO8 (Sce)
- Alp5 (Alkaline phosphatase 5): implicated via orthology, IEA based on PHO8 (Sce)
- Alp6 (Alkaline phosphatase 6): implicated via orthology, IEA based on PHO8 (Sce)
- Alp7 (Alkaline phosphatase 7): implicated via orthology, IEA based on PHO8 (Sce)
- Alp8 (Alkaline phosphatase 8): implicated via orthology, IEA based on PHO8 (Sce)
- Alp9 (Alkaline phosphatase 9): implicated via orthology, IEA based on PHO8 (Sce)
- Cbl (Cbl proto-oncogene): marker via orthology, IEA based on CBL (Hsa)
- Cdc5 (Cell division cycle 5): implicated via orthology, IEA based on CDC5L (Hsa)
- CG2972 (uncharacterized protein): implicated via orthology, IEA based on NOB1 (Sce)
- CG43366 (uncharacterized protein): implicated via orthology, IEA based on SERPINF1 (Hsa)
- CG7560 (uncharacterized protein): implicated via orthology, IEA based on MTHFR (Hsa)
- Ddr (Discoidin domain receptor): marker via orthology, IEA based on DDR1 (Hsa) | implicated via orthology, IEA based on DDR1 (Hsa)
- E(z) (Enhancer of zeste): implicated via orthology, IEA based on EZH2 (Hsa)
- E2f1 (E2F transcription factor 1): implicated via orthology, IEA based on E2F1 (Hsa) | marker via orthology, IEA based on E2F1 (Hsa)
- Ercc1 (Ercc1): implicated via orthology, IEA based on ERCC1 (Hsa)
- lok (loki): implicated via orthology, IEA based on CHEK2 (Hsa)
- Msh6 (Msh6): marker via orthology, IEA based on MSH6 (Hsa)
- p53 (p53): implicated via orthology, IEA based on TP53 (Hsa), Tp53 (Rno), Trp53 (Mmu)
- phu (phurba tashi): implicated via orthology, IEA based on PHO8 (Sce)
- Ptp10D (Protein tyrosine phosphatase 10D): marker via orthology, IEA based on PTPRB (Hsa)
- Ptp4E (Protein tyrosine phosphatase 4E): marker via orthology, IEA based on PTPRB (Hsa)
- Rbf2 (Retinoblastoma-family protein 2): implicated via orthology, IEA based on RB1 (Hsa)
- scu (scully): marker via orthology, IEA based on HSD17B10 (Hsa)
- smal (smoke alarm): implicated via orthology, IEA based on DDR1 (Hsa) | marker via orthology, IEA based on DDR1 (Hsa)
- spel1 (spellchecker1): marker via orthology, IEA based on MSH2 (Hsa)
- Spn85F (Serpin 85F): implicated via orthology, IEA based on SERPINF1 (Hsa)
- sr (stripe): marker via orthology, IEA based on EGR1 (Hsa)

Further genes annotated to more specific terms (1):
CycG

Disease: osteosarcoma
A bone sarcoma that is located in bone that has material basis in cells of mesenchymal origin. It usually involves bones and less frequently extraosseous sites. It often involves the long bones (particularly distal femur, proximal tibia, and proximal humerus).
Identifier: DOID:3347
Synonyms: OSRC; OSTEOBLASTIC OSTEOSARCOMA; osteogenic sarcoma; osteogenic sarcomas; osteoid sarcoma; osteosarcomas
Parent terms: is a bone sarcoma; is a Bone Tissue Neoplasms
Child terms with annotated genes: localized osteosarcoma (1)
